GOBP_VACUOLE_FUSION
Homo sapiens, MSigDB 2026.2.Hs, GO biological process

vacuole fusion

Exact source: GO:0097576

Members (14):
CHMP7, CHMP4B, CHMP1A, CHMP5, CHMP4A, CHMP3, CHMP1B, VPS16, YKT6, CHMP4C, CHMP6, VPS39, CHMP2B, CHMP2A
